# Gad1 (glutamate decarboxylase 1)

Organism: Mus musculus
Source: TransmiR v3, ChIP-seq

Level 1: binding at a predicted promoter (9):
mmu-mir-1191a, mmu-mir-12188, mmu-mir-12193, mmu-mir-1956, mmu-mir-3083b, mmu-mir-3473d, mmu-mir-6910, mmu-mir-7058, mmu-mir-8115

Level 2: binding at a promoter supported by high-throughput data (7):
- mmu-mir-140
- mmu-mir-324
- mmu-mir-5619
- mmu-mir-6913
- mmu-mir-6977
- mmu-mir-7059
- mmu-mir-761
